Organism: Xenopus laevis
Source: Alliance of Genome Resources disease annotations
Evidence codes: IEA electronic annotation

Associated genes (1):
- stxbp2.L (syntaxin binding protein 2 L homeolog): implicated via orthology, IEA based on STXBP2 (Hsa)

Disease: familial hemophagocytic lymphohistiocytosis 5
A hemophagocytic lymphohistiocytosis that has material basis in a mutation of the STXBP2 gene on chromosome 19p13.2.
Identifier: DOID:0110925
Synonyms: familial hemophagocytic lymphohistiocytosis 5 with or without microvillus inclusion disease; FHL5; HLH5; HPLH5; STXBP2-RELATED CONDITION
Parent terms: is a monogenic disease; is a Familial Hemophagocytic Lymphohistiocytoses
